Organism: Mus musculus
Source: miEAA, NPInter mature

microRNAs (3):
mmu-miR-804 mmu-miR-709 mmu-miR-876-3p

microRNA set: Pnkd
